Gene set: KYSE510
Species: Homo sapiens
Database: Enrichr library ARCHS4 Cell-lines
Set type: genes most highly and specifically expressed in a cell line or tissue across uniformly processed public RNA-seq samples
Resource: http://amp.pharm.mssm.edu/archs4

Genes (2395):
A4GALT, A4GNT, AADACL2, AADACP1, AANAT, ABCA12, ABCA13, ABCC2, ABCC3, ABCF2P2, ABCG1, ABCG4, ABHD17AP1, ABHD17AP3, ABLIM2, ABTB3, ACCSL, ACE2, ACKR3, ACOT4, ACP4, ACP7, ACR, ACTL11P, ACTL6B,
ACTL8, ACTN3, ACTRT3, ACY3, ADAD2, ADAM11, ADAM12, ADAM20, ADAM20P1, ADAM23, ADAMTS13, ADAMTS15, ADAMTS17, ADAMTS20, ADAP1, ADAT3, ADCY1, ADCY10, ADD2, ADGRB1, ADGRB2, ADGRF4, ADGRG1, ADH1A, ADH1C,
ADH7, ADIRF, ADM, ADRA1A, ADRA1B, ADRA2B, ADRA2C, ADRB2, AFAP1L2, AFF2, AGR2, AGR3, AHCYP2, AIPL1, AK3P3, AK4P1, AK4P3, AK4P6, AK8, AKAP14, AKR1B10, AKR1C1, AKR1C2, AKR1C3, AKR1C5P,
AKR1C6P, AKR1C7P, AKR1C8, AKR7A2P1, AKR7A3, ALDH1A1, ALDH1A3, ALDH1L1, ALDH3A1, ALDH3B2, ALDH7A1P2, ALG1L15P, ALG1L1P, ALG1L8P, ALK, ALLC, ALOX12B, ALOX12P2, ALOX15B, ALOXE3, ALS2CL, AMDHD1, AMMECR1LP1, AMTN, ANKDD1B,
ANKK1, ANKRD2, ANKRD20A10P, ANKRD22, ANKRD24, ANKRD29, ANKRD30BL, ANKRD33B, ANKRD34B, ANKRD53, ANKRD63, ANKRD65, ANO1, ANO9, ANOS1, ANTXRL, ANXA10, ANXA8, ANXA8L1, AOAH, AP1M2, APCDD1L, APOBEC3H, APOBEC4, APOL5,
APOOP4, AQP10, ARC, AREG, ARF4P2, ARGFXP2, ARHGAP23, ARHGAP8, ARHGEF16, ARHGEF19, ARHGEF35, ARHGEF37, ARHGEF4, ARHGEF5, ARID3C, ARL14, ARL4AP2, ARL4D, ARMS2, ARPC3P1, ARSF, ARSH, ARSJ, ARX, ASB2,
ASCL1, ASCL2, ASCL5, ASIC2, ASIP, ASLP1, ASPG, ASS1P1, ATOH7, ATP12A, ATP2C2, ATP4A, ATP5F1AP8, ATP5MC1P1, ATP5MC1P4, ATP5MC1P6, ATP5PBP1, ATP6V1B1, ATP6V1G1P2, ATP6V1G1P6, ATP6V1G1P7, ATP8A2P1, ATP8B1, AUTS2, AWAT2,
B3GALNT1P1, B3GALT4, B3GAT3P1, B3GNT3, B3GNT5, B4GALNT1, B4GALNT3, B4GALNT4, BAGE5, BAIAP2L2, BANF1P2, BARHL1, BARX1, BARX2, BCAM, BCHE, BCL11A, BCL11B, BCL2L2-PABPN1, BCL9P1, BCO1, BCRP5, BDKRB2, BECN2, BEND3P2,
BGLAP, BHLHA9, BICDL1, BICDL2, BIK, BLNK, BMP2, BMP5, BMP7, BMP8A, BMP8B, BMX, BNC1, BNIP3P11, BNIP3P5, BOD1P1, BOLA3P2, BPIFA1, BPIFC, BRAFP1, BRD7P6, BRD9P2, BRDT, BRSK2, BSPRY,
BTBD6, BTC, BTF3L4P1, BTF3P7, BTG4, BTNL10P, C13orf42, C1orf116, C1QL1, C1QL4, C1QTNF8, C1QTNF9B, C1R, C1S, C2CD4C, C7orf57, C8G, CA15P1, CA15P2, CA7, CA9, CAB39P1, CACHD1, CACNA1B, CACNA1E,
CACNA1I, CACNA2D1, CACNA2D2, CACNA2D3, CACNG1, CACNG4, CAGE1, CALB1, CALB2, CALCRL, CALML3, CALML6, CALN1, CALR3, CAMK2B, CAMK2N2, CAMKV, CAPN14, CAPN6, CAPN8, CAPNS1P1, CAPNS2, CARD11, CARD16, CARD17P,
CARD18, CARMIL3, CARNS1, CASP1, CASP1P2, CASQ2, CAV1, CBLC, CBLN3, CBR3, CBX3P2, CBX3P4, CBY2, CCDC166, CCDC177, CCDC184, CCDC185, CCDC187, CCDC188, CCDC192, CCDC3, CCDC33, CCDC87, CCER1, CCER2,
CCL15, CCL17, CCL20, CCL24, CCL26, CCM2L, CCN3, CCN4, CCNA1, CCT7P2, CCT8L1P, CD109, CD164L2, CD177, CD177P1, CD200R1, CD200R1L, CD27, CD3E, CD44, CD83, CD86, CD9, CDA, CDC14C,
CDC37P1, CDC42BPG, CDC50B, CDCP1, CDH1, CDH22, CDH24, CDH26, CDH3, CDIPTOSP, CDK18, CDS1, CDX2, CEACAM6, CEACAMP11, CEACAMP5, CEL, CELF6, CELP, CEMP1, CERS3, CES1, CES1P2, CES5AP1, CFAP100,
CFAP144, CFAP57, CFAP77, CFHR3, CFHR4, CFL1P7, CGB7, CHADL, CHCHD2P6, CHGA, CHKB-CPT1B, CHMP4BP1, CHRM1, CHRM3, CHRM4, CHRNA4, CHST7, CIAO2AP2, CIB3, CICP22, CIMAP1C, CIMAP1D, CIMAP2, CIMIP2A, CITED4,
CKM, CKMT1A, CKMT1B, CLCA2, CLCA3P, CLCA4, CLCN3P1, CLDN20, CLDN22, CLDN24, CLDN34, CLDN4, CLDN5, CLDN7, CLDN8, CLEC12A, CLEC17A, CLEC19A, CLEC2L, CLIP4, CLPSL2, CLTRN, CLUHP6, CLXN, CMAHP,
CMPK2, CMTM2, CNFN, CNGB3, CNIH2, CNKSR1, CNN2P1, CNOT6LP1, CNTF, CNTFR, CNTN1, CNTN5, CNTNAP2, CNTNAP3P2, COL11A1, COL17A1, COL20A1, COL23A1, COL26A1, COL4A1, COL4A6, COL5A2, COL5A3, COL7A1, COL8A2,
CORT, COX4I1P2, COX5BP6, COX6CP1, COX6CP13, COX6CP7, COXFA4L2, CPA6, CPLX1, CPLX3, CPNE7, CPSF1P1, CPT1A, CPXM2, CPZ, CRACDL, CRB3, CREG2, CRHR1, CRISPLD1, CRMP1, CROCCP4, CROCCP5, CRYAB, CRYBB2,
CRYBB3, CSAG1, CSAG3, CSAG4, CSH2, CSNK2A3, CSPG5, CST8, CSTA, CT45A1, CT45A10, CT45A5, CT62, CTAG2, CTAGE12P, CTAGE4, CTAGE8, CTBP2P1, CTF1, CTNNA1P1, CTRB1, CTRB2, CTSF, CTSL3P, CTSV,
CTXN1, CTXN3, CXCL1, CXCL10, CXCL13, CXCL16, CXCL17, CXCL3, CXCL6, CXCL8, CXCR2, CXXC1P1, CYCSP19, CYCSP38, CYMP, CYP1A1, CYP1B1, CYP26A1, CYP26B1, CYP26C1, CYP2A7, CYP2AB1P, CYP2C8, CYP2D6, CYP2D7,
CYP2D8P, CYP2G1P, CYP2S1, CYP2T3P, CYP2W1, CYP4F10P, CYP4F11, CYP4F12, CYP4F2, CYP4F22, CYP4F23P, CYP4F24P, CYP4F3, CYP4X1, CYS1, CYYR1, DACT2, DAOA, DAPL1, DAPP1, DCST1, DCST2, DDR1, DDX18P1, DDX43,
DEF6, DEFB1, DEFB109B, DEFB126, DENND1C, DENND2C, DFFBP1, DGCR5, DGKZP1, DHDH, DHFRP1, DHRS9, DHX40P1, DHX58, DIRC3, DKK1, DKK3, DKKL1, DLK2, DLL1, DLX3, DLX4, DLX5, DLX6, DMBX1,
DMKN, DMRT1, DMRT2, DMRT3, DMRTA2, DNAAF3, DNAI2, DNAI7, DNAJA1P3, DNAJA1P6, DNAJB3P, DNAJB8, DNAJC5G, DND1, DND1P1, DNER, DNM1P31, DOC2GP, DOK7, DPPA2, DPPA5, DPPA5P4, DPRXP3, DPRXP4, DPRXP5,
DPY19L2P5, DPYS, DPYSL5, DQX1, DRC1, DRC11, DRC11L, DRD4, DRICH1, DSC2, DSG3, DSG4, DSPP, DTX1, DTX2P1, DTX3, DUOX1, DUOX2, DUOXA1, DUOXA2, DUSP5P2, DUSP9, DUTP1, DUX4, DUX4L9,
DUXAP2, DUXAP5, DYNC1I1, DYNLT4, DZIP1, E2F1, EBF4, ECEL1P3, EDAR, EDIL3, EDN1, EDN2, EEF1DP5, EEF1DP7, EEF1GP7, EEFSEC, EFCAB8, EFCC1, EFEMP1, EFNA2, EFNB1, EFNB2, EFNB3, EFS, EGFL6,
EGFR, EGR2, EGR3, EGR4, EHD2, EHF, EID3, EIF1P4, EIF1P6, EIF5A2P1, EIF5AP3, ELF3, ELFN2, ELK2BP, ELMO3, ELOBP2, ELOCP28, EMBP1, EMID1, EMP1, EN1, EN2, ENHO, ENKUR, ENO4,
ENTPD2, ENTPD8, EOMES, EPCAM, EPHA1, EPHA10, EPHA2, EPHA8, EPHB2, EPHB3, EPHX3, EPN3, EPO, EPX, EPYC, EQTN, ERFE, ERG, ESPN, ESPNP, ESRP1, ESRRAP2, ETV7, EVPL, EVPLL,
EVX1, EVX2, EXTL2P1, EYA2, F12, F8A3, FA2H, FABP12, FABP4, FABP6, FADS2B, FAHD2P1, FAM110C, FAM131C, FAM151A, FAM197Y6, FAM197Y8, FAM197Y9, FAM201B, FAM204BP, FAM209A, FAM25BP, FAM43A, FAM81A, FAM86B2,
FAM86HP, FAM90A12, FAM90A13, FAT2, FBLN2, FBN3, FBP2, FBXO2, FBXW10, FBXW10B, FCAMR, FCF1P6, FCN3, FDPSP3, FDPSP7, FDX1P1, FERMT1, FETUB, FEZ1, FEZF1, FGF21, FGFBP1, FGFBP2, FGFR2, FHIP1A,
FIBCD1, FIGNL2, FITM1, FLG, FMO4, FMO6P, FMO9P, FNDC10, FOS, FOSB, FOSL1, FOXD1, FOXE1, FOXF1, FOXF2, FOXI1, FOXI3, FOXN1, FOXN4, FOXO6, FOXP3, FOXQ1, FRMD4B, FRMD6, FSCN2,
FSD1, FSIP1, FST, FTLP14, FUT3, FUT5, FXYD3, FXYD6, FZD1, FZD10, FZD7, FZD9, GABRA3, GABRD, GABRG2, GABRP, GABRR1, GABRR2, GAD2, GAGE12E, GAGE12F, GAGE12G, GAGE2E, GAL, GAL3ST2,
GALNT14, GALNT17, GALNT18, GALNT3, GALR2, GAPDHP22, GAPDHP52, GARIN1A, GARIN1B, GARIN5A, GAST, GBP1, GBP6, GBP7, GBX2, GCLC, GCSAM, GDF1, GGT6, GGTLC3, GHSR, GIMAP5, GIMAP8, GIMD1, GIPC3,
GJA1, GJA3, GJB2, GJB3, GJB4, GJB5, GJB6, GJB7, GLI2, GLI3, GLIPR1L1, GLRB, GLS2, GLTPD2, GLYAT, GNA15, GNAO1, GNAT3, GNG13, GNG4, GNG5P3, GNGT1, GNRH2, GOLGA6A, GOLGA6B,
GOLGA6L2, GOLGA7B, GOLGA8M, GOLGA8Q, GP1BA, GPAT3, GPBAR1, GPC1, GPC3, GPC4, GPNMB, GPR15, GPR152, GPR158, GPR179, GPR19, GPR27, GPR33, GPR34, GPR50, GPR78, GPR87, GPRC5D, GPRIN1, GPRIN2,
GPS2P2, GPX2, GRAMD2A, GRB14, GRHL2, GRHL3, GRIA2, GRID2IP, GRIFIN, GRIK5, GRIN2C, GRIN3B, GRIP1, GRK1, GRK7, GRXCR2, GSC2, GSDMC, GSTA1, GSTA10P, GSTA3, GSTA7P, GSTA8P, GSTA9P, GSTP1,
GSTT2, GTF2IP9, GTSF1, GUCA1C, GUCA2B, GUCY2EP, GUCY2F, GZMM, H1-7, H2AB3, H2AC10P, H2AZP4, H2AZP5, H2AZP6, H2BC16P, H2BW1, H3C8, H3P12, H3P26, H3P6, H4C7, HAPLN3, HAS3, HAUS1P1, HAUS4P1,
HBA2, HBB, HCAR2, HCAR3, HCG22, HCG4, HCG4B, HCG4P11, HCG4P5, HCG4P7, HCG9P5, HCK, HCN2, HCRTR2, HDAC1P2, HERC2P11, HERC6, HES2, HES5, HEYL, HHLA1, HIGD1AP16, HIGD1B, HIPK4, HIVEP3,
HLA-DRA, HLA-K, HLA-T, HLA-U, HLA-V, HLA-Z, HMCN2, HMGA1P2, HMGA1P8, HMGB1P1, HMGB1P27, HMGB1P41, HMGB1P44, HMGB1P46, HMGB3P14, HMGB3P2, HMGB3P20, HMGB3P24, HMGB3P4, HMGB4, HMGCLL1, HMGN1P16, HMGN1P3, HMGN1P7, HMGN1P8,
HMSD, HMX1, HNRNPA1P33, HNRNPA1P7, HNRNPFP1, HNRNPKP5, HOOK1, HORMAD1, HOXA1, HOXA10, HOXA11, HOXA2, HOXA4, HOXA7, HOXC10, HOXC11, HOXC13, HOXC8, HOXD10, HOXD11, HOXD12, HOXD13, HOXD4, HOXD9, HPCA,
HPCAL4, HPDL, HPSE, HR, HRNR, HS3ST6, HS6ST2, HS6ST3, HSBP1P2, HSD11B2, HSD17B3, HSD3BP4, HSP90AA5P, HSPA2, HSPA8P3, HSPB1P2, HSPB2, HSPB3, HSPE1P11, HSPE1P22, HTR2C, HTR3C, HTR3E, HTR6, HTR7,
HUS1B, IBSP, ICAM5, ID1, IDO1, IDSP1, IER3, IFI16, IFI27, IFI44, IFIT1P1, IFITM10, IFITM5, IFNA20P, IFNB1, IFNK, IFNL1, IFNL3, IFNL3P1, IFNLR1, IFNWP19, IFNWP2, IGFBP3, IGFBP5, IGFBP6,
IGFBPL1, IGFL1, IGFL1P1, IGFL3, IGHV1OR15-6, IGKV1OR10-1, IGKV1OR2-108, IGLC1, IGLJCOR18, IGSF9, IKBKGP1, IL18, IL1A, IL1B, IL1R2, IL1RAPL2, IL1RN, IL20, IL20RA, IL22RA1, IL22RA2, IL25, IL36B, IL36G, IL36RN,
IL38, IL4I1, IL7, IL9, IL9R, IL9RP3, ILDR1, INKA1, IQCF1, IQSEC3P1, IRF6, IRGC, IRX1, IRX2, IRX4, ISCA1P1, ISCA1P4, ISLR, ISM2, ITGA6, ITGAM, ITGB4, ITGB6, ITGB8, ITIH4,
ITIH6, ITLN2, IVL, IZUMO4, JAG2, JAKMIP3, JMJD7, JOSD2, JUNB, KCNC3, KCNG1, KCNG2, KCNG3, KCNH3, KCNH4, KCNJ15, KCNJ4, KCNK1, KCNK15, KCNK2, KCNK4, KCNK7, KCNMB2, KCNQ1, KCNQ2,
KCNQ5, KCNS3, KCTD4, KDF1, KHSRPP1, KIAA0040, KIAA0319, KIAA1217, KIAA1549L, KIF26A, KIRREL1, KLC3, KLF16, KLF2P1, KLF4, KLF5, KLF7P1, KLHDC7B, KLHDC9, KLHL13, KLHL31, KLHL40, KLK10, KLK11, KLK12,
KLK14, KLK4, KLK5, KLK6, KLK8, KLK9, KLRF2, KLRG2, KNDC1, KPNA7, KPRP, KREMEN2, KRT1, KRT13, KRT14, KRT15, KRT16, KRT16P1, KRT16P2, KRT16P3, KRT16P4, KRT16P5, KRT16P6, KRT17, KRT17P1,
KRT17P2, KRT17P4, KRT17P7, KRT18P12, KRT18P15, KRT18P31, KRT18P33, KRT18P34, KRT20, KRT24, KRT3, KRT31, KRT32, KRT33A, KRT33B, KRT36, KRT4, KRT42P, KRT5, KRT6A, KRT6B, KRT7, KRT71, KRT72, KRT73,
KRT74, KRT75, KRT77, KRT78, KRT82, KRT83, KRT84, KRT8P43, KRT9, KRTAP3-1, KRTAP4-1, KRTAP5-6, KRTAP9-12P, KRTCAP3, KRTDAP, KSR2, LAD1, LAG3, LAMA3, LAMB3, LAMC2, LAMC3, LAMP3, LARGE2, LARP4P,
LBH, LCE3D, LCE3E, LCE5A, LCN12, LCN2, LDHD, LFNG, LGALS7, LGALS7B, LGALS9, LGALS9B, LGALS9C, LGI2, LGI3, LGR6, LHFPL1, LHFPL7, LHX1, LHX2, LHX3, LHX9, LINC00431, LINC01556, LINGO3,
LIPM, LKAAEAR1, LMAN1L, LMNTD2, LMO1, LMTK1, LPA, LRATD1, LRATD2, LRCOL1, LRFN1, LRFN2, LRIG1, LRP1B, LRRC18, LRRC26, LRRC37A14P, LRRC38, LRRC4, LRRC4B, LRRC56, LRRC73, LRRC77P, LRRC9, LRRIQ4,
LRRK1, LRRN2, LSR, LTA, LTB, LTC4S, LUZP2, LY6D, LY6G6C, LY6K, LYARP1, LYNX1, LYPD2, LYPD3, LYPD5, LYPD6, LYPD6B, LYPLA2P2, MAB21L4, MAFB, MAGEA1, MAGEA11, MAGEA12, MAGEA2, MAGEA2B,
MAGEA3, MAGEA4, MAGEA6, MAGEB4, MAGEC3, MAL2, MALL, MANSC4, MAP2, MAP3K19, MAP4K1, MAP6D1, MAPK11, MAPK15, MAPK6P3, MARCO, MARK1, MARK2P8, MARK3P3, MATN2, MATN4, MBOAT1, MC4R, MCCD1P2, MCIDAS,
MDFI, MDGA1, MED12L, MED28P1, MELTF, MEMO1P1, MEOX1, METTL24, METTL27, MFAP2, MFAP5, MFRP, MFSD2A, MGAM2, MGAT3, MGAT5B, MICF, MICOS10-NBL1, MIPEPP3, MISP, MKRN4P, MLC1, MLNR, MMP1, MMP10,
MMP11, MMP12, MMP13, MMP2, MMP20, MMP23B, MMP28, MMP7, MMRN2, MN1, MOB3B, MOB3C, MORN5, MOV10L1, MPL, MPP2, MPP3, MPPED1, MPPED2, MPZL2, MRGPRD, MRGPRX3, MROH2A, MROH5, MROH7-TTC4,
MRPL15P1, MRPL35P2, MRPL42P4, MRPL45P1, MRPS18AP1, MRPS36P4, MS4A4E, MSGN1, MSLN, MSLNL, MST1R, MSX2, MT1F, MT1P1, MT2P1, MTAPP1, MTATP6P29, MTCO3P29, MTCO3P40, MTND1P23, MTND3P2, MTND3P23, MTND4LP7, MTND4P15, MTND4P26,
MTX1LP, MUC1, MUC2, MUC20P1, MUC4, MUC7, MXRA5, MXRA5Y, MYADML2, MYBPC2, MYBPC3, MYCN, MYH14, MYH16, MYL11, MYL12BP2, MYL2, MYL7, MYO5BP2, MYO5BP3, MYOF, MZT1P2, NACAD, NALF2, NANOS1,
NANOS2, NANOS3, NAP1L2, NAP1L4P2, NBEAP1, NCAN, NCF1B, NCF1C, NCF2, NDP, NDRG4, NDUFAB1P1, NDUFAF4P3, NDUFB1P2, NDUFB4P11, NDUFS5P2, NECAB2, NECTIN1, NECTIN4, NEFL, NELL2, NEU4, NEURL1B, NEURL3, NEUROG1,
NF1P8, NFASC, NGEF, NGFR, NHERF4, NHLRC1, NHP2P2, NIFKP6, NIPAL4, NKD2, NKX1-2, NKX2-1, NKX2-3, NKX2-5, NKX2-8, NKX6-1, NLRP2, NLRP3P1, NLRP6, NLRP7, NLRP9, NMNAT3, NMUR2, NNAT, NODAL,
NOS1AP, NOS2P2, NOTCH3, NOX1, NOXA1, NOXO1, NPBWR1, NPDC1, NPFFR2, NPIPA2, NPIPA8, NPIPB7, NPNT, NPPC, NPR1, NPR3, NPSR1, NPW, NPY4R, NPY4R2, NR2E1, NR2E3, NRADDP, NRARP, NRG1,
NRN1L, NRTN, NRXN2, NSUN7, NT5C1B, NT5C1B-RDH14, NTF3, NTF4, NTMT2, NTN1, NTN5, NTRK2, NTS, NUDT8, NUTF2P2, NUTM1, NXNL1, NXPH4, NYNRIN, OAS1, OAS2, OAS3, OASL, OCLM, OCM,
ODAD3, OFD1P17, OGDHL, OLFM1, OLFM2, OLFM4, OLFML2A, ONECUT3, OOEP, OR10H1, OR10S1, OR10Y1P, OR11H6, OR11H7, OR11I1P, OR11N1P, OR12D3, OR13E1P, OR13J1, OR1F1, OR2A20P, OR2A7, OR2K2, OR4A49P, OR52B3P,
OR52K3P, OR56A3, OR56B4, OR6L2P, OR7A5, OR7C1, OR7E161P, OR7E96P, OR8G3, OR8G5, OSGIN1, OTOF, OTOP2, OTOP3, OVCH2, OVOL1, OVOL2, OVOL3, OXCT2, OXGR1, OXT, P2RX2, P2RY1, PABPN1L, PACSIN1,
PADI1, PADI3, PAK6, PALM2AKAP2, PANX2, PAPOLB, PARD6A, PARM1, PARP10, PAX2, PAX7, PBX4, PCDH18, PCDH19, PCDHA11, PCDHAC1, PCDHAC2, PCDHB10, PCDHB12, PCDHB15, PCDHB5, PCDHB6, PCDHB8, PCDHGA9, PCDHGB5,
PCDHGC3, PCMTD1P3, PCP2, PCSK1, PCSK1N, PCSK4, PCSK9, PDCL3P6, PDE6G, PDE9A, PDIA2, PDIA3P2, PDPN, PDSS1P2, PDZD4, PDZK1IP1, PEBP1P1, PEDS1-UBE2V1, PELI2, PELI3, PERP, PEX11G, PFN3, PGA4, PGA5,
PGAM1P11, PGAM1P7, PGAP4, PGBD4P3, PGLYRP1, PGLYRP3, PGLYRP4, PHB1P12, PHB1P6, PHC1P1, PHF21B, PHOSPHO1, PHYHIP, PI15, PI16, PI3, PIANP, PIGHP1, PIGY, PIGZ, PIK3AP1, PIK3C2G, PITPNM3, PITX2, PKD1L1,
PKP1, PKP3, PLA2G4A, PLA2G4E, PLAAT2, PLAAT3, PLAAT4, PLAAT5, PLB1, PLCH2, PLCXD2, PLEK2, PLEKHG4B, PLEKHG5, PLEKHG6, PLK5, PLPP2, PLXNA1, PLXNB3, PMCH, PNCK, PNMA6A, PNOC, PNPLA5, POF1B,
POGLUT2P1, POLD2P1, POM121B, POTEA, POU2AF3, POU4F3, POU5F1P4, POU6F2, PPAN-P2RY11, PPFIA4, PPIAL4C, PPIAP30, PPIEL, PPIHP1, PPL, PPP1R11P1, PPP1R1B, PPP2R2C, PPP4R4, PPY2P, PRAMENP, PRB3, PRDM1, PRDM11, PRDM12,
PRDM16, PRDX2P3, PRDX2P4, PRELID3BP1, PRICKLE2, PRIMA1, PRKCG, PRODH, PROP1, PRPH, PRR15, PRR22, PRR23B, PRR34, PRR5-ARHGAP8, PRR5L, PRR7, PRRG2, PRRT4, PRRX2, PRSS12, PRSS16, PRSS21, PRSS22, PRSS29P,
PRSS30P, PRSS33, PRSS3P4, PRSS41, PRSS54, PRTFDC1, PSAPL1, PSMB8, PSMB9, PSMD8P1, PSPC1P1, PTAFR, PTCHD3P3, PTGS2, PTHLH, PTPN13, PTPN20CP, PTPN6, PTPRCAP, PTPRN, PTPRQ, PTPRZ1, PUDPP2, PVALEF, PYCARD,
PYY2, PZP2P, QRFPR, RAB19, RAB25, RAB34, RAB38, RAB43P1, RAD51AP2, RADIL, RAET1L, RAG1, RALYL, RAMP2, RANP3, RAP2CP1, RAPGEF5, RAPGEFL1, RAPSN, RARB, RARRES2P11, RARRES2P2, RARRES2P4, RASAL1, RASD2,
RASL11A, RASSF10, RASSF9, RBAK-RBAKDN, RBBP8NL, RBFOX1, RBM17P1, RBM43P1, RBP7, RBPJL, RCC2P1, RDH8, REEP1, REG1A, REG3G, RELB, REP15, RERGL, RETNLB, RETREG1, RFTN1P1, RFX8, RGPD2, RGS17P1, RGS6,
RHBDL1, RHBDL3, RHEBP3, RHOD, RHOV, RIMBP2, RIMKLB, RIN3, RIPK4, RNASE10, RNASE7, RNF103-CHMP3, RNF112, RNF138P1, RNF151, RNF152, RNF17, RNF208, RNF212, RNF212B, RNF224, RNF225, RNF39, RNY4P13, ROPN1B,
ROS1, RPE65, RPL12P14, RPL12P16, RPL12P30, RPL12P37, RPL12P7, RPL13P12, RPL13P4, RPL21P121, RPL21P13, RPL23AP62, RPL23AP92, RPL23P10, RPL29P14, RPL29P23, RPL30P11, RPL31P47, RPL34P22, RPL35AP30, RPL35P6, RPL37P3, RPL38P3, RPL38P4, RPL4P6,
RPL5P13, RPL5P31, RPL6P12, RPL7AP65, RPL7L1P10, RPL7L1P11, RPLP0P1, RPLP1P6, RPS11P1, RPS12P21, RPS12P28, RPS12P31, RPS15P9, RPS21P1, RPS21P4, RPS23P6, RPS23P9, RPS24P13, RPS26P47, RPS27P16, RPS2P25, RPS3AP2, RPS6P8, RPS7P3, RPSAP13,
RPSAP16, RPSAP51, RPSAP52, RPSAP65, RPTN, RSL24D1P6, RSPH1, RSPH6A, RSPO4, RTN4RL1, RTN4RL2, RTP3, RTP4, RUFY4, RUNX3, RYR1, S100A2, S100A3, S100A5, S100A6, S100A7, S100A8, S100A9, S1PR4, S1PR5,
SAA1, SACK1B, SACK1E, SACK1H, SAGE1, SAMD11P1, SAMD5, SAMD9, SAMD9L, SAP25, SBSN, SCARA3, SCEL, SCG2, SCGB1A1, SCGB1D2, SCGB3A2, SCHIP1, SCN4B, SCNN1A, SCNN1B, SCNN1D, SCT, SCX, SDAD1P2,
SDC1, SDCBPP3, SDHCP3, SDK1, SDR16C5, SDR9C7, SELL, SEMA4A, SEMA5B, SEMA6B, SEMA6D, SEMG1, SEPTIN12, SEPTIN14P12, SEPTIN14P8, SEPTIN3, SEPTIN7P3, SERPINB11, SERPINB12, SERPINB13, SERPINB2, SERPINB3, SERPINB4, SERPINB5, SERPINB7,
SERPINB8, SERPINH1P1, SERTAD4, SESN3, SETBP1, SETP5, SFN, SFRP5, SFTPC, SGK1, SH2D4B, SH2D5, SH3BP1, SH3GL1P2, SH3RF2, SH3RF3, SHD, SHISA8, SHROOM2, SIGLEC16, SIGLEC30P, SIPA1L2, SIX2, SLAMF9, SLC10A2,
SLC10A6, SLC15A3, SLC16A11, SLC16A14, SLC16A5, SLC16A8, SLC16A9, SLC1A3, SLC22A12, SLC22A13, SLC22A14, SLC22A17, SLC22A20P, SLC22A6, SLC25A15P3, SLC25A31, SLC25A5P5, SLC26A5, SLC26A9, SLC27A3, SLC28A3, SLC2A12, SLC30A3, SLC31A1P1, SLC34A1,
SLC34A3, SLC35D3, SLC35F3, SLC35G3, SLC38A11, SLC39A2, SLC44A3-AS1, SLC46A2, SLC47A1P1, SLC47A2, SLC4A11, SLC4A3, SLC4A9, SLC52A1, SLC52A3, SLC5A12, SLC6A10P, SLC6A11, SLC6A2, SLC6A3, SLC7A5P1, SLC7A5P2, SLC7A8, SLC9A2, SLC9A3,
SLC9A9, SLCO1B1, SLCO1B3, SLCO1B7, SLCO3A1, SLFNL1, SLITRK6, SLPI, SLURP1, SMARCE1P6, SMCO2, SMIM10L2A, SMIM2, SMIM35, SMIM45, SMKR1, SMO, SMTNL1, SMTNL2, SNAI2, SNAP23P1, SNCA, SNCB, SNRPCP13, SNRPCP19,
SNRPCP3, SNX18P7, SNX25P1, SOCS1, SOD1P1, SORCS2, SOST, SOSTDC1, SOWAHA, SOX1, SOX13, SOX15, SOX2, SOX21, SOX8, SP3P, SP7, SPACA3, SPACA4, SPANXN3, SPANXN5, SPARCL1, SPATA12, SPATA20P1, SPATA31A1,
SPATA31A6, SPATA31C2, SPATA31F3, SPATA32, SPATA45, SPDYE12, SPDYE17, SPDYE18, SPDYE21, SPEF1, SPEM1, SPINK2, SPINK5, SPINT1, SPINT2, SPMAP2, SPOCK3, SPP1, SPRR1A, SPRR1B, SPRR2A, SPRR2D, SPRR2E, SPRR3, SPRR4,
SPSB4, SPTBN5, SPTLC1P4, SRMS, SRP72P1, SRP9P1, SRRM3, SSTR5, SSX7, ST14, ST6GALNAC2, STAT4, STATH, STOML3, STON2, STPG2, STPG3, STRCP1, STX19, SUGT1P1, SULF1, SULT1E1, SUMO2P15, SUSD4, SVEP1,
SVOPL, SYBU, SYCE1, SYCE3, SYNGR1, SYNGR4, SYT3, SYT8, TACSTD2, TAF9BP2, TAFA3, TAPBPL, TAS2R2, TAS2R38, TAS2R62P, TBC1D10C, TBC1D3F, TBC1D3P1, TBC1D3P7, TBCAP3, TBX20, TC2N, TCAF2P1, TCEA1P1, TCF15,
TCHH, TCHHL1, TCIM, TDRD5, TENM2, TENM4, TEX101, TEX12, TEX29, TEX36, TFAMP1, TFAP2C, TFCP2L1, TG, TGFA, TGFBR3L, TGM1, TGM3, TGM4, TH, THAP12P6, THAP5P1, THEMIS, THNSL2, THSD7B,
TINAGL1, TINCR, TJP3, TLE2, TLE6, TLR1, TLR2, TLX2, TM4SF1, TM4SF19, TM4SF19-DYNLT2B, TMC1, TMC4, TMCC3, TMED10P2, TMEM102, TMEM125, TMEM151A, TMEM151B, TMEM163, TMEM171, TMEM176B, TMEM184A, TMEM190, TMEM191B,
TMEM202, TMEM210, TMEM221, TMEM238, TMEM240, TMEM253, TMEM256P2, TMEM265, TMEM270, TMEM278, TMEM40, TMEM52, TMEM54, TMEM59L, TMEM61, TMEM63C, TMEM95, TMIE, TMPOP2, TMPRSS11A, TMPRSS11D, TMPRSS11E, TMPRSS11F, TMPRSS15, TMPRSS4,
TMPRSS6, TNC, TNF, TNFAIP2, TNFRSF21, TNFRSF4, TNFSF10, TNFSF18, TNFSF9, TNIP3, TNK1, TNNC2, TNNI2, TNNT3, TNPO1P2, TNS4, TOP1P1, TOX, TOX2, TP53AIP1, TP63, TP73, TPBGL, TPM4P1, TPRG1,
TPRXL, TPSD1, TPSP2, TPST2P1, TPTE2P1, TRAV39, TRAV41, TRBV20OR9-2, TRBV26OR9-2, TRBV8-2, TREHP1, TREM1, TREML3P, TREML4, TREX1, TREX2, TRH, TRIM16L, TRIM29, TRIM49, TRIM49C, TRIM54, TRIM6-TRIM34, TRIM60P19, TRIM74,
TRIM9, TRPM6, TRPV4, TSNAXIP1, TSPAN1, TSPAN15, TSPAN18, TSPAN2, TSPAN7, TSPYL5, TSSK1A, TSSK1B, TSSK5P, TSTD1, TTC22, TTC39DP, TTC4P1, TTC9, TTC9B, TTLL10, TUBA4A, TUBA4B, TUBB4A, TUBBP5, TULP1,
TWIST2, TXNP4, TXNP6, TXNRD3, UBD, UBE2CP2, UBE2FP1, UBE2V1P1, UBL4B, UCHL1, UCN2, UGT1A1, UGT1A10, UGT1A2P, UGT1A3, UGT1A4, UGT1A5, UGT1A6, UGT1A7, UGT2B26P, ULBP2, ULBP3, UMODL1, UNC5A, UNC5B,
UNGP3, UPK1B, UPK2, UPK3B, UPK3BL1, UPK3BP1, UQCRBP2, UQCRBP3, UQCRHP2, USH1G, USP17L1, USP17L20, USP17L22, USP32P3, USP43, VANGL2, VAX1, VAX2, VDAC1P13, VEGFD, VENTXP5, VENTXP6, VGLL1, VIPR1, VIT,
VMO1, VN1R5, VN1R96P, VN1R9P, VPREB3, VSIG8, VSIR, VSNL1, VWA1, VWA2, VWA5B2, VWF, WDR38, WDR72, WDR90, WFDC10A, WFDC2, WFDC3, WFDC5, WFIKKN1, WHR1B, WIF1, WLS, WNT10A, WNT10B,
WNT11, WNT16, WNT3A, WNT5A, WNT7A, WNT7B, WNT8B, WNT9A, XCL1, XCL2, XCR1, XDH, YBX2, YPEL5P2, ZACN, ZAN, ZAR1, ZAR1L, ZBED2, ZBTB7C, ZDHHC1, ZDHHC8BP, ZEB2P1, ZFP64P1, ZIC1,
ZIC4, ZMYND12, ZMYND15, ZNF219, ZNF256, ZNF296, ZNF385A, ZNF488, ZNF511-PRAP1, ZNF575, ZNF628, ZNF705A, ZNF70P1, ZNF750, ZNF807P, ZNF812P, ZNRF2P1, ZNRF2P3, ZNRF4, ZPLD1
